Set: increased respiratory quotient
Species: Mus musculus (genes given as human orthologs)
Database: Harmonizome dataset MPO Gene-Phenotype Associations
Description: increase in the ratio of the volume of carbon dioxide released to oxygen consumed by a body tissue or an organism compared to controls (Mammalian Phenotype Ontology, MP_0010378)
Link: http://www.informatics.jax.org/searches/Phat.cgi?id=MP:0010378
Set type: phenotype
Association: gene-phenotype associations from phenotyping studies of knockout mice
Measurement: association by various assays depending on phenotype

Genes (35):
- MFSD2A (MFSD2 lysolipid transporter A, lysophospholipid)
- CBLIF (cobalamin binding intrinsic factor)
- FABP3 (fatty acid binding protein 3)
- SLC16A1 (solute carrier family 16 member 1)
- CPE (carboxypeptidase E)
- CTF1 (cardiotrophin 1)
- NCOA3 (nuclear receptor coactivator 3)
- MARK4 (microtubule affinity regulating kinase 4)
- YDJC (YdjC chitooligosaccharide deacetylase homolog)
- SIK3 (SIK family kinase 3)
- CIDEC (cell death inducing DFFA like effector c)
- NR2C2 (nuclear receptor subfamily 2 group C member 2)
- MYO7A (myosin VIIA)
- PNPLA2 (patatin like domain 2, triacylglycerol lipase)
- EPM2A (EPM2A glucan phosphatase, laforin)
- RAPGEF3 (Rap guanine nucleotide exchange factor 3)
- XPNPEP1 (X-prolyl aminopeptidase 1)
- ACOT11 (acyl-CoA thioesterase 11)
- CAV1 (caveolin 1)
- SPP1 (secreted phosphoprotein 1)
- IL1R1 (interleukin 1 receptor type 1)
- ABCA4 (ATP binding cassette subfamily A member 4)
- NAGA (alpha-N-acetylgalactosaminidase)
- DLG4 (discs large MAGUK scaffold protein 4)
- NPY6RP (neuropeptide Y receptor Y6, pseudogene)
- CES1 (carboxylesterase 1)
- CDH23 (cadherin related 23)
- MAPK8 (mitogen-activated protein kinase 8)
- KDM3A (lysine demethylase 3A)
- CEP19 (centrosomal protein 19)
- PRKAR2B (protein kinase cAMP-dependent type II regulatory subunit beta)
- FTO (FTO alpha-ketoglutarate dependent dioxygenase)
- DUSP1 (dual specificity phosphatase 1)
- LCLAT1 (lysocardiolipin acyltransferase 1)
- SAP130 (Sin3A associated protein 130)
